GO term: cGMP metabolic process
Species: Gallus gallus
Database: Gene Ontology annotations
Description: The chemical reactions and pathways involving cyclic GMP, guanosine 3',5'-phosphate.
Identifier: GO:0046068
Synonyms: cGMP metabolism
Parent terms: is a purine ribonucleotide metabolic process; is a cyclic purine nucleotide metabolic process
Child terms with annotated genes: cGMP biosynthetic process (12); cGMP catabolic process (1)
Aspect: biological process
Evidence codes: IEA electronic annotation

Genes annotated directly (2):
- NPR2 (natriuretic peptide receptor 2): involved in, IEA
- PDE9A (phosphodiesterase 9A): involved in, IEA

Further genes annotated to more specific terms (11):
GUCY2D, GUCY1B4, GUCY2C, NPPC, GUCY1A3, GUCY1A2, LOC107055115, LOC431640, NPPA, A0A8V0Z941, GUCY1B3
